Organism: Mus musculus (genes given as human orthologs)
Source: Harmonizome dataset MPO Gene-Phenotype Associations
Set type: phenotype
Association: gene-phenotype associations from phenotyping studies of knockout mice
Measurement: association by various assays depending on phenotype

Genes (79):
LMX1A, TDP1, LMX1B, CIT, GAS1, CNTN1, POMGNT1, SKOR2, PRKAB1, ZIC1, COMMD3-BMI1, ANK3, FZD4, DOCK3, ATP2B2, DISC1, TUBB2B, NRCAM, MYH10, CACNA2D2, PFDN5, UNC5C, CTNNB1, CERS1, USP14,
SCN8A, VLDLR, ASTN1, SS18L1, GRID2, PSAP, CTNNA2, SOX11, MTHFR, EN2, KHDRBS2, EDARADD, ZNF423, AHI1, KIF14, PLXNB2, TMEM176B, NEUROD4, PEX2, GNPAT, KCNJ6, RORA, PLCB4, ZIC4, ACP2,
EGFR, EIF4H, GLI2, EBF2, TMEM67, UBE3A, ATOH1, MET, INPP4A, SHH, THRB, CSTB, RELN, CCND2, TP53, RPL27A, NEUROD2, PURA, CACNA1A, FOXP2, NPC1, PTF1A, LRP8, HYDIN, RPGRIP1L,
AGTPBP1, DAB1, ERBB3, AIFM1

Gene list: small cerebellum
reduced size of cerebellum (Mammalian Phenotype Ontology, MP_0000852)
Link: http://www.informatics.jax.org/searches/Phat.cgi?id=MP:0000852
